Organism: Homo sapiens
Source: Alliance of Genome Resources disease annotations
Evidence codes: IAGP association of genotype and phenotype; IDA direct assay; IEA electronic annotation; IEP expression pattern

Associated genes (25):
- RIGI (RNA sensor RIG-I): implicated via orthology, IEA based on MPH1 (Sce)
- FAAP100 (FA core complex associated protein 100): implicated, IAGP
- ERCC4 (ERCC excision repair 4, endonuclease catalytic subunit): implicated via orthology, IEA based on RAD1 (Sce), xpf-1 (Cel)
- DHX58 (DExH-box helicase 58): implicated via orthology, IEA based on MPH1 (Sce)
- IL10 (interleukin 10): marker, IEP PMID:24021704
- FANCC (FA complementation group C): implicated, IAGP PMID:11110674; IAGP PMID:16429406
- FANCA (FA complementation group A): implicated, IAGP PMID:11110674; IAGP PMID:15523645; IAGP PMID:12827451 | implicated via orthology, IEA based on fanca (Dre)
- FANCM (FA complementation group M): implicated via orthology, IEA based on MPH1 (Sce)
- FLT3LG (fms related receptor tyrosine kinase 3 ligand): marker, IEP PMID:7492765
- RAD51C (RAD51 paralog C): implicated via orthology, IEA based on rad51c (Dre)
- FAN1 (FANCD2 and FANCI associated nuclease 1): implicated via orthology, IEA based on fan-1 (Cel)
- IFNG (interferon gamma): marker, IEP PMID:24021704
- FANCG (FA complementation group G): implicated, IAGP PMID:9806548
- BRCA2 (BRCA2 DNA repair associated): implicated, IAGP PMID:12065746
- BRIP1 (BRCA1 interacting DNA helicase 1): implicated via orthology, IEA based on dog-1 (Cel)
- GSTM1 (glutathione S-transferase mu 1): implicated, IAGP PMID:16173971
- TNF (tumor necrosis factor): marker, IEP PMID:8438880; IEP PMID:24021704
- USP1 (ubiquitin specific peptidase 1): implicated via orthology, IEA based on Usp1 (Mmu)
- RAD51 (RAD51 recombinase): implicated via orthology, IEA based on rad51 (Dre)
- PRF1 (perforin 1): marker, IEP PMID:21542827
- IFIH1 (interferon induced with helicase C domain 1): implicated via orthology, IEA based on MPH1 (Sce)
- FANCD2 (FA complementation group D2): implicated, IDA PMID:19287902; IAGP PMID:11239453 | implicated via orthology, IEA based on Fancd2 (Dme), fcd-2 (Cel)
- GSTT1 (glutathione S-transferase theta 1): implicated, IAGP PMID:16173971
- FANCL (FA complementation group L): implicated via orthology, IEA based on Fancl (Dme), Fancl (Mmu)
- FANCI (FA complementation group I): implicated, IAGP PMID:26590883

Further genes annotated to more specific terms (10):
PALB2, FANCB, MAD2L2, FANCE, XRCC2, UBE2T, BRCA1, SLX4, RFWD3, FANCF

Disease: Fanconi anemia
A congenital hypoplastic anemia characterized by progressive pancytopenia with bone marrow failure, variable congenital malformations and predisposition to develop hematological or solid tumors. It is a result of a genetic defect in a cluster of proteins responsible for DNA repair.
Identifier: DOID:13636
Synonyms: Fanconi's anaemia; Fanconi's anemia; Fanconi anaemia; Fanconi anemias; Fanconi hypoplastic anemia; Fanconi pancytopenia
Parent terms: is a congenital hypoplastic anemia; is a DNA Repair-Deficiency Disorders
Child terms with annotated genes: Fanconi anemia complementation group W (1); Fanconi anemia complementation group S (1); Fanconi anemia complementation group V (1); Fanconi anemia complementation group T (1); Fanconi anemia complementation group L (1); Fanconi anemia complementation group D2 (1); Fanconi anemia complementation group E (1); Fanconi anemia complementation group U (1); Fanconi anemia complementation group G (1); Fanconi anemia complementation group C (1); Fanconi anemia complementation group F (1); Fanconi anemia complementation group D1 (1); Fanconi anemia complementation group R (1); Fanconi anemia complementation group I (1); Fanconi anemia complementation group P (1); Fanconi anemia complementation group Q (1); Fanconi anemia complementation group N (1); Fanconi anemia complementation group A (1); Fanconi anemia complementation group O (1); Fanconi anemia complementation group J (1); Fanconi anemia complementation group B (1)
